Organism: Homo sapiens
Source: Probes & Drugs

Targets (4):
- RORC (RAR related orphan receptor C): biochemical pActivity 4.45
- FTL (ferritin light chain): biochemical pActivity 4.3
- TP53 (tumor protein p53): biochemical pActivity 8.0
- AMPC: biochemical pActivity 5.85

Compound: PD231789
